Organism: Homo sapiens
Source: miEAA, GO Annotations indirect mature

microRNAs (38):
- hsa-miR-3929
- hsa-miR-548bb-3p
- hsa-miR-1304-3p
- hsa-miR-548h-3p
- hsa-miR-4524a-3p
- hsa-miR-3714
- hsa-miR-548am-3p
- hsa-miR-548j-3p
- hsa-miR-4732-5p
- hsa-miR-937-5p
- hsa-miR-4524b-3p
- hsa-miR-548aj-3p
- hsa-miR-5702
- hsa-miR-124-3p
- hsa-miR-1182
- hsa-miR-5582-3p
- hsa-miR-335-5p
- hsa-miR-3674
- hsa-miR-548d-3p
- hsa-miR-548z
- hsa-miR-6832-5p
- hsa-miR-8081
- hsa-miR-4478
- hsa-miR-3910
- hsa-miR-3120-3p
- hsa-miR-506-3p
- hsa-miR-744-3p
- hsa-miR-4781-3p
- hsa-miR-7856-5p
- hsa-miR-548ae-3p
- hsa-miR-4477b
- hsa-miR-548ac
- hsa-miR-627-5p
- hsa-miR-548aq-3p
- hsa-miR-6501-5p
- hsa-miR-548x-3p
- hsa-miR-548ah-3p
- hsa-miR-4423-5p

microRNA set: lipid antigen binding (GO:0030882)
